Disease: mitochondrial pyruvate carrier deficiency
Species: Rattus norvegicus
Database: Rat Genome Database disease ontology annotations
Description: A mitochondrial metabolism disease that is characterized by delayed psychomotor development and lactic acidosis with a normal lactate/pyruvate ratio resulting from impaired mitochondrial pyruvate oxidation and has material basis in homozygous mutation in the BRP44L gene on chromosome 6q27.
Identifier: DOID:0080363
Synonyms: MPC1-RELATED CONDITION; MPYCD
Parent terms: is a autosomal recessive disease; is a lactic acidosis; is a mitochondrial metabolism disease; is a Pyruvate Metabolism, Inborn Errors; is a Psychomotor Disorders
Evidence codes: ISO sequence orthology

Genes annotated directly (1):
- Mpc1 (mitochondrial pyruvate carrier 1): ISO from OMIM; ISO from ClinVar PMID:22628558
